Organism: Gallus gallus
Source: miEAA, miRBase Seed family mature

microRNAs (1):
- gga-miR-3535

microRNA set: GAUAUGA
